Organism: Mus musculus (genes given as human orthologs)
Source: Harmonizome dataset MPO Gene-Phenotype Associations
Set type: phenotype
Association: gene-phenotype associations from phenotyping studies of knockout mice
Measurement: association by various assays depending on phenotype

Genes (31):
CBL, ID2, BRCA2, GAL, BRCA1, ETV4, STAT5A, NME1, NCOA3, GSN, B4GALT1, HRAS, CEBPB, PGR, ESR1, AHR, CITED1, EDAR, CEBPD, AREG, FGF10, FOXA1, SIRT1, KISS1R, HPRT1,
PHB1, MED1, PRL, ITGA2, CSF1, LEP

Set: abnormal branching of the mammary ductal tree
anomaly in the development of the channels that secrete milk and direct milk to the nipple (Mammalian Phenotype Ontology, MP_0000662)
Link: http://www.informatics.jax.org/searches/Phat.cgi?id=MP:0000662
